NLRP10 (Homo sapiens): relations recorded in curated interaction databases

NLRP10 interacts with AR (BioGRID) [PMID 19762545]; ATG2B (BioGRID) [PMID 33961781]; BCAR1 (BioGRID) [PMID 33001583]; CCR1 (BioGRID) [PMID 33961781]; EGFR (BioGRID) [PMID 23956138]; H2BC18 (IntAct/BioGRID) [PMID 30021884]; NETO2 (BioGRID) [PMID 33961781]; STK26 (BioGRID) [PMID 33961781]; TBC1D22B (IntAct/BioGRID) [PMID 28514442, 33961781]; UBE4B (BioGRID) [PMID 33961781].